# SAOS2

Organism: Homo sapiens
Source: Harmonizome dataset DepMap CRISPR Gene Dependency
Set type: cell line
Association: gene-cell line associations by sensitivity of cell line to gene knockdown
Measurement: relative cell proliferation

Genes (498):
ZNF772, MIA3, VN1R1, GP6, RPRD1A, CXCL13, SYTL2, CRELD1, CLN6, MYO9A, SMARCAL1, NEMP1, CCNE2, TNFSF9, ZNF581, SUB1, ZNF132, ZNF677, C17orf67, MAB21L2, ZNF416, EPS8L1, LIFR, IRX1, ITM2C,
SPR, IRS1, HTR1B, KIF21B, SIGLEC7, AIG1, CD37, LIPC, RANBP9, ZNF865, SAR1A, ANKRD13D, ZMAT1, SEC23A, PATJ, SEC31A, CCL4, SLC39A13, FANCE, FANCG, ADH7, PKIB, IL6ST, OR5T1, EPHA5,
ZNF837, SLC35D1, PRDX1, DEF8, NFE2L1, ST7L, SPATA2L, RGL2, ZNF8, DYRK1A, C19orf81, LILRB2, RNF13, FBXO7, SECISBP2, MPLKIP, RAB5IF, TBC1D25, CDADC1, BDNF, SPANXN3, MAPK14, MYO1D, ADGRG4, OR51B5,
ORAI2, GRAMD2A, NSUN3, FEM1B, RUNX2, SEPTIN11, C1orf52, TENT5A, RMDN1, XK, REXO4, SLX4IP, GNG11, ZNF787, TMEM59, ZMIZ1, CFAP206, MEX3A, NOMO1, DPY19L1, ZNF257, CYB561D1, ZNF83, ZNF138, SURF4,
ZNF480, OR5M9, GLI3, ZNF71, ATM, EFCC1, ZNF708, ATP5IF1, TNNT1, SLC2A11, CNPY2, SPANXB1, CFAP73, LEPR, ZNF451, RSPH3, DNAJC12, ZNF550, CDON, TMEM177, CD96, ETAA1, EPN3, AP3S1, EOLA1,
CBR3, CAMP, EGLN3, SIX6, FANCA, FAM167B, TMEM233, CCDC125, JOSD2, FANCF, STRIP2, LARP4, CNTNAP3B, UNC45A, HPGD, PRSS27, FPR3, SLC25A46, TFDP2, EPDR1, CENPX, DKK2, JAK1, CYB5R1, AMPH,
SEC23IP, GALNT5, GBE1, DAZAP2, STPG2, TAPBP, OR5AK2, ZBTB49, ZSCAN1, MLF1, HYDIN, EAF2, SEPTIN4, CD5L, TNIP3, TXNDC2, TMEM50B, NCR1, PLS1, CCL28, JPH4, SAXO6, KLRC2, CGNL1, MAGEB18,
TASP1, BSND, SLC25A27, KLHDC1, LRRC40, C19orf18, EFCAB5, TENT5B, C2orf42, MIXL1, MAP3K4, MAGEC3, FAAP24, ENOX2, GARIN1B, MCEE, PIK3R2, ZNF587, SSH1, TMA7, SNX22, CCDC9B, NR1D1, SMAD3, RMND5A,
LUC7L2, C5orf15, DYRK2, NIBAN1, RGR, IL3, ZNF135, CPPED1, PCOLCE2, ANKRD53, DDR1, MAP7, SAFB, FOSL2, FYCO1, TNFRSF12A, ARLN, ZNF224, SLITRK3, ZNF324, SREK1IP1, LRRC43, ENTREP1, GLT8D1, PTOV1,
SLC13A2, CHST2, STAT3, ARHGEF33, LCE3A, ABCC11, FANCL, ADAM22, SHISA7, RMDN2, STEAP3, GMEB2, CALU, ZNF202, MYL10, DNER, PDZD11, ACSF3, KCNAB3, SH3BGR, TBC1D10A, UGT1A1, ETV3, MMP21, NXNL2,
ZNF579, KLF8, C14orf119, PPP1R1B, FANCC, BDH2, OR5H2, DSPP, TMEM61, CRB1, CBFB, LCORL, ZNF729, BTBD8, FSHB, SH3BGRL, NFX1, GID4, APOL3, BSN, SLCO5A1, FURIN, VPS37B, EVI5, INPP5A,
FBXO15, PIGY, AP1M1, AOPEP, CLDN11, TTC14, LARGE2, AP5M1, RLF, TNFRSF11A, ANXA7, TIA1, CHRNA4, OPALIN, KRT77, MTMR4, ASH2L, NUDT13, IQCF5, GLP2R, GPX8, ZFYVE9, SPAG17, SHISAL2A, ASPH,
TOR1AIP1, TM7SF2, ATG10, CTBS, NUDT15, PRRC1, ZNF600, RBM12, SLC30A9, TIGD2, TRIM49B, B3GALT2, CZIB, COL8A1, SPECC1L, STUM, ZNF530, POLR3D, PRG4, SIGLEC8, MFN1, LMNB1, PGAP2, DCAF10, RNASEH2C,
CFHR3, ZUP1, HAX1, UBE2Q1, PRKAR2A, NAA38, LAIR1, NDUFA3, ACHE, CCDC121, PRODH, PIGB, ELK4, ZNF470, CLPTM1L, FANCM, HHIPL2, ZEB2, CMYA5, CITED4, DNAAF4, OR10W1, GLIPR1L2, PLOD2, TBC1D30,
HELQ, CD8A, NPAP1, E2F3, ZNF140, GPR32, DNAAF3, DGKE, ELL2, TMEM25, USP35, MINDY2, SPMIP6, CNTN1, INO80E, TMEM216, TEX261, ITLN2, SCAF11, TNKS2, MICU3, DSCC1, LEMD2, MAGEB6, INTS13,
SPIN4, GPR4, C22orf42, UBE2T, MAPKAP1, FBXO47, ZC2HC1A, ZNF658, ESPNL, DNM3, HECTD1, AIMP1, FOXD3, ATP5MK, RBM12B, AHDC1, CDH23, HDHD5, CRHR1, KLK2, CDCA3, ZNF276, KIAA1143, GLRX3, OBSL1,
ATAD5, IQCC, PLA2G12A, STX17, EEIG2, SRRM2, RPH3A, MYO9B, SLC25A23, NAGS, SLC35F1, CD300LG, PLA2G12B, MANF, MGST2, MFSD2A, PYGL, TCL1B, CYP2D6, DPEP1, COL6A3, F3, MDFI, GPR25, FAM124A,
CCDC160, GIT1, C16orf89, RAPGEFL1, TRMT6, METTL25, NODAL, RALGAPA2, DKKL1, TMEM102, RNF215, NAV1, APH1B, IL32, TRAPPC13, MEGF11, SLX4, PCDH9, ATG16L2, NCOA5, ATP2B3, HNRNPA2B1, PCED1A, ANKRD13A, HHATL,
PDGFRA, IGSF10, ISOC2, ZC3H10, CPA2, PRM2, HMGA2, CCL1, ZNF329, TROAP, PRKAB2, UBALD2, FCHO2, ADH5, CAMKMT, CDK20, KCTD8, ATF6B, SLC15A1, RSBN1, CEP15, CFAP70, GDPD1, AKAP11, CDS2,
CHTF18, EOMES, ZNF324B, SETD4, MFNG, FARP2, CDC25A, IFI30, SSBP3, SUSD4, OR4D1, FXYD2, TMEM70, ADGRB3, LAMTOR1, ZC3HAV1L, MOV10, RASD1, LPO, REG3G, ARPP19, LENG9, FANCI

Link: https://depmap.org/portal/cell_line/ACH-000410
